Relations of Homo sapiens CPTP in curated interaction databases, through Pathway Commons

CPTP interacts with CD7 (IntAct/BioGRID) [PMID 21988832]; ECM1 (IntAct/BioGRID) [PMID 21988832]; ELOC (IntAct/BioGRID) [PMID 21988832]; INPP5K (IntAct/BioGRID) [PMID 21988832]; LRRK2 (IntAct) [PMID 24947832]; PHF13 (IntAct/BioGRID) [PMID 21988832]; SMAD3 (IntAct/BioGRID) [PMID 21988832]; TOP3B (BioGRID) [PMID 35748872]; ZNF451 (IntAct/BioGRID) [PMID 21988832].